positive regulation of fractalkine production (GO:0032724)
Homo sapiens, miEAA, GO Annotations indirect mature

microRNAs (10):
- hsa-miR-143-3p
- hsa-miR-125b-5p
- hsa-miR-203a-3p
- hsa-miR-452-5p
- hsa-miR-17-5p
- hsa-miR-19a-3p
- hsa-miR-34a-5p
- hsa-miR-24-3p
- hsa-miR-130a-3p
- hsa-miR-187-3p
